negative regulation of ATPase activity (GO:0032780)
Danio rerio, FishEnrichr library GO Biological Process GeneRIF Predicted zscore

Set type: genes predicted for the term from their co-expression with genes already linked to it

Genes (88):
- boc (BOC cell adhesion associated, oncogene regulated)
- cad (carbamoyl-phosphate synthetase 2, aspartate transcarbamylase, and dihydroorotase)
- carm1 (coactivator associated arginine methyltransferase 1)
- cdh2 (cadherin 2, type 1, N-cadherin (neuronal))
- cdkn1ca (cyclin dependent kinase inhibitor 1Ca)
- cdon (cell adhesion associated, oncogene regulated)
- cemip2 (cell migration inducing hyaluronidase 2)
- cers2b (ceramide synthase 2b)
- chd7 (chromodomain helicase DNA binding protein 7)
- col18a1a (collagen type XVIII alpha 1 chain a)
- col2a1b (collagen, type II, alpha 1b)
- col4a5 (collagen type IV alpha 5 chain)
- col4a6 (collagen, type IV, alpha 6)
- crabp2a (cellular retinoic acid binding protein 2, a)
- cyp26c1 (cytochrome P450 family 26 subfamily C member 1)
- cyp2aa9 (cytochrome P450, family 2, subfamily AA, polypeptide 9)
- dag1 (dystroglycan 1)
- dbx1b (developing brain homeobox 1b)
- dla (deltaA)
- dld (deltaD)
- efemp2a (EGF-like fibulin extracellular matrix protein 2a)
- epha4a (eph receptor A4a)
- ephb4a (eph receptor B4a)
- ephb4b (eph receptor B4b)
- fbn3 (fibrillin 3)
- fgfr1a (fibroblast growth factor receptor 1a)
- fgfr2 (fibroblast growth factor receptor 2)
- fras1 (Fraser extracellular matrix complex subunit 1)
- frem1b (Fras1 related extracellular matrix 1b)
- frem3 (Fras1 related extracellular matrix 3)
- fzd7a (frizzled class receptor 7a)
- gli1 (GLI family zinc finger 1)
- gli2a (GLI family zinc finger 2a)
- gli2b (GLI family zinc finger 2b)
- greb1 (growth regulating estrogen receptor binding 1)
- hapln1a (hyaluronan and proteoglycan link protein 1a)
- her8a (hairy-related 8a)
- hey1 (hes related family bHLH transcription factor with YRPW motif 1)
- hgfa (hepatocyte growth factor a)
- hmcn2 (hemicentin 2)
- hoxb1a (homeobox B1a)
- hoxd4a (homeobox D4a)
- hsp90aa1.1 (heat shock protein 90 alpha family class A member 1, tandem duplicate 1)
- igf2bp1 (insulin like growth factor 2 mRNA binding protein 1)
- jag1b (jagged canonical Notch ligand 1b)
- jag2b (jagged canonical Notch ligand 2b)
- kdm6ba (lysine demethylase 6Ba)
- lama1 (laminin subunit alpha 1)
- lamb1a (laminin subunit beta 1a)
- lrp5 (low density lipoprotein receptor-related protein 5)
- meis3 (myeloid ecotropic viral integration site 3)
- meox1 (mesenchyme homeobox 1)
- mmp15b (matrix metallopeptidase 15b)
- myf5 (myogenic factor 5)
- nes (nestin)
- neurog1 (neurogenin 1)
- nog1 (noggin 1)
- nos1 (nitric oxide synthase 1 (neuronal))
- notch3 (notch receptor 3)
- pax3a (paired box 3a)
- pax3b (paired box 3b)
- pbx4 (pre-B-cell leukemia transcription factor 4)
- pdgfra (platelet-derived growth factor receptor, alpha polypeptide)
- plod1a (procollagen-lysine, 2-oxoglutarate 5-dioxygenase 1a)
- prdm5 (PR domain containing 5)
- prpf8 (pre-mRNA processing factor 8)
- quob (quattro b)
- robo4 (roundabout, axon guidance receptor, homolog 4 (Drosophila))
- sec31a (SEC31 homolog A, COPII coat complex component)
- selenon (selenoprotein N)
- serpinh1b (serpin peptidase inhibitor, clade H (heat shock protein 47), member 1b)
- smarca4a (SWI/SNF related BAF chromatin remodeling complex subunit ATPase 4a)
- smo (smoothened, frizzled class receptor)
- smyhc1 (slow myosin heavy chain 1)
- snai1b (snail family zinc finger 1b)
- sox5 (SRY-box transcription factor 5)
- sox9a (SRY-box transcription factor 9a)
- sulf1 (sulfatase 1)
- tbx16l (T-box transcription factor 16, like)
- tfap2c (transcription factor AP-2 gamma (activating enhancer binding protein 2 gamma))
- tnnt2c (troponin T2c, cardiac)
- unc45b (unc-45 myosin chaperone B)
- vangl2 (VANGL planar cell polarity protein 2)
- wnt3a (wingless-type MMTV integration site family, member 3A)
- wnt5b (wingless-type MMTV integration site family, member 5b)
- yap1 (Yes1 associated transcriptional regulator)
- zbtb16a (zinc finger and BTB domain containing 16a)
- zdhhc16a (zDHHC palmitoyltransferase 16a)
